SLCO2A1 (Homo sapiens): relations recorded in MSigDB transcription factor motif sets

SLCO2A1 has its expression controlled by CDC5L; ESRRA; FOXA1; GFI1; MAZ; MEF2A; NF1; TCF3; ZEB1.